Organism: Homo sapiens
Source: Rat Genome Database disease ontology annotations
Evidence codes: IAGP association of genotype and phenotype

Genes annotated directly (3):
- DNMT1 (DNA methyltransferase 1): IAGP from ClinVar PMID:25741868
- COL4A4 (collagen type IV alpha 4 chain): IAGP from ClinVar
- VPS13A (vacuolar protein sorting 13 homolog A): IAGP from ClinVar PMID:25741868

Further genes annotated to more specific terms (2):
LIPA, MTTP

Disease: acanthocytosis
A condition featuring the presence of a thorny or barbed appearance to red blood cells.
Identifier: DOID:9009133
Synonyms: acanthocytoses
Parent terms: is a hematopoietic system disease; is a Morphological and Microscopic Findings
Child terms with annotated genes: abetalipoproteinemia (2)
